Lenz-Majewski hyperostotic dwarfism
Rattus norvegicus, Rat Genome Database disease ontology annotations

A syndrome characterized by intellectual disability, sclerosing bone dysplasia, distinct craniofacial, dental, cutaneous and distal-limb anomalies that has material basis in heterozygous mutation in the PTDSS1 gene on chromosome 8q22.1.

Identifier: DOID:0111507
Synonyms: delayed closure of fontanel, proximal symphalangism, prominent cutaneous veins,mental retardation, and progressive skeletal sclerosis; Lenz-Majewski hyperostosis syndrome; Lenz-Majewski syndrome; LMHD; multiple congenital anomalies, mental retardation, and progressive skeletal sclerosis; PTDSS1-RELATED CONDITION
Parent terms: is a autosomal dominant disease; is a bone development disease; is a intellectual disability; is a syndrome; is a Multiple Abnormalities
Evidence codes: ISO sequence orthology

Genes annotated directly (1):
- Ptdss1 (phosphatidylserine synthase 1): ISO from OMIM; ISO from ClinVar PMID:17576681; ISO from CTD PMID:24241535
